EBI3 (Homo sapiens): relations recorded in curated interaction databases

EBI3 interacts with ARMC8 (BioGRID) [PMID 33961781]; CANX (BioGRID/HPRD) [PMID 8551575]; GOSR1 (HPRD) [PMID 12121660]; HECTD3 (BioGRID) [PMID 33961781]; IL12A (IntAct/DIP/HPRD) [PMID 934235, 18033300]; IL27 (IntAct/DIP/BioGRID) [PMID 12121660, 20974977]; IL27RA (BioGRID/HPRD) [PMID 12121660]; LILRB1 (IntAct) [PMID 24018270]; LILRB2 (IntAct) [PMID 24018270]; MAEA (BioGRID) [PMID 33961781]; MDFI (IntAct/BioGRID/HPRD) [PMID 16189514]; PRKCD (BioGRID) [PMID 33961781]; S100P (BioGRID) [PMID 36233301]; SMAD3 (IntAct/BioGRID/HPRD) [PMID 15231748]; TNIP2 (BioGRID) [PMID 27609421]; TRIM25 (BioGRID) [PMID 29117863]; ZMYND19 (BioGRID) [PMID 33961781]; ZZEF1 (BioGRID) [PMID 33961781].